Organism: Homo sapiens
Source: Harmonizome dataset Pathway Commons Protein-Protein Interactions
Set type: interacting protein
Association: protein-protein associations from low-throughput or high-throughput protein-protein interaction data
Measurement: association by data aggregation

Genes (30):
GNGT1, GNG12, GNAO1, KCNJ6, DRD2, GNG7, KCNJ9, GNB3, DRD4, GNAT1, ADRB2, GNAT2, GNB1, GNG5, GNB4, PRKACA, GNAI1, GNG4, GNG2, GNG11, KCNJ5, GNB2, GNGT2, GNG10, GNAI2,
GNG8, FYN, PTK2, RACK1, GNG3

Gene list: KCNJ3
potassium channel, inwardly rectifying subfamily J, member 3. Potassium channels are present in most mammalian cells, where they participate in a wide range of physiologic responses. The protein encoded by this gene is an integral membrane protein and inward-rectifier type potassium channel. The encoded protein, which has a greater tendency to allow potassium to flow into a cell rather than out of a cell, is controlled by G-proteins and plays an important role in regulating heartbeat. It associates with three other G-protein-activated potassium channels to form a heteromultimeric pore-forming complex that also couples to neurotransmitter receptors in the brain and whereby channel activation can inhibit action potential firing by hyperpolarizing the plasma membrane. These multimeric G-protein-gated inwardly-rectifying potassium (GIRK) channels may play a role in the pathophysiology of epilepsy, addiction, Down's syndrome, ataxia, and Parkinson's disease. Alternative splicing results in multiple transcript variants encoding distinct proteins. [provided by RefSeq, May 2012] (NCBI Entrez Gene Database, 3760)
Link: http://www.ncbi.nlm.nih.gov/gene/3760
